# fructose-1,6-bisphosphatase deficiency

Organism: Homo sapiens
Source: Harmonizome dataset DISEASES Text-mining Gene-Disease Association Evidence Scores
Set type: disease
Association: gene-disease associations from automated text-mining of biomedical literature
Measurement: association by text-mining

A carbohydrate metabolic disorder that has_material_basis_in a deficiency of fructose-1,6-bisphosphatase resulting in hypoglycemia and metabolic acidosis on fasting due to insufficient fructose bisphosphatase for gluconeogenesis. (Human Disease Ontology, DOID_5204)

Genes (15):
FBP1, G6PC1, ASL, GNGT1, ASS1, AGL, PYGB, PYGL, PYGM, GCG, G6PC3, G6PD, F2, F7, GK
